Organism: Candidozyma auris
Source: Gene Ontology annotations
Aspect: cellular component
Evidence codes: IEA electronic annotation

Genes annotated directly (3):
- B9J08_001085: part of, IEA
- B9J08_002430: part of, IEA
- B9J08_004705: part of, IEA

Further genes annotated to more specific terms (1):
B9J08_001222

GO term: proteasome regulatory particle
A multisubunit complex, which caps one or both ends of the proteasome core complex. This complex recognizes and unfolds ubiquitinated proteins, and translocates them to the proteasome core complex.
Identifier: GO:0005838
Synonyms: PA700-dependent proteasome activator
Parent terms: is a protein-containing complex; part of proteasome accessory complex
Child terms with annotated genes: proteasome regulatory particle, lid subcomplex (1)
